Organism: Canis lupus familiaris
Source: Gene Ontology annotations
Aspect: biological process
Evidence codes: IEA electronic annotation

Genes annotated directly (3):
- SLC3A2 (solute carrier family 3 member 2): involved in, IEA
- SLC7A5 (solute carrier family 7 member 5): involved in, IEA
- SLC7A8 (solute carrier family 7 member 8): involved in, IEA

GO term: valine transport
The directed movement of valine, 2-amino-3-methylbutanoic acid, into, out of or within a cell, or between cells, by means of some agent such as a transporter or pore.
Identifier: GO:0015829
Parent terms: is a branched-chain amino acid transport; is a neutral amino acid transport
